Transcription factor: lab (labial)
Species: Drosophila melanogaster
Database: TFLink, small- and large-scale evidence

Targets (9):
lab, vvl, PlexA, CG33080, CG34347, ci, plexA-RB, zfh2, dpp
